Set: Craniolenticulosutural dysplasia ORPHA:50814
Species: Homo sapiens
Database: Enrichr library Orphanet Augmented 2021
Set type: genes associated with a disease
Resource: http://www.orphadata.org/

Genes (101):
CFL2 PTPN14 SSR3 VEZT SEC24A PTPN11 ADAM9 CANX CHM TMED7 EXT2 SKIC3 SEC23A NECTIN3 USO1 FRMD6 HDLBP EXOC5 SLC39A14 PLOD2 ARHGAP29 TMTC3 PCYOX1 KDELR2 TNPO1
CALU CLTC PRRC1 DCUN1D4 UACA SEC23IP MBTPS2 MCFD2 RDX DOCK7 UGDH ROCK2 STRN3 SEC31A CSNK1G3 ACO1 REEP3 KDELR3 YME1L1 ITGAV SCFD1 BPNT2 CRIM1 IBTK YIPF5
ITGB1 UGGT2 PHLDB2 FKBP14 FAM114A1 FERMT2 HEATR5A ASCC3 EIF2AK4 COPB2 TCAF1 FN1 SLC38A2 NDUFS1 DCBLD2 UBE3C LAMB1 COPB1 GPX8 C5orf24 TWSG1 ASPH RASSF8 CLIC4 ENPP1
PLS3 COG6 SEPTIN2 LOX SEPTIN11 EHBP1 SLC35F5 CDC27 DPY19L4 DCBLD1 TMEM263 TWF1 SMURF2 YES1 RAB23 LMAN1 LAMC1 PALS1 PPFIBP1 NCKAP1 GFPT1 PGM3 DNAJB4 MYO1B LOXL2
SMAD5
